# sensory ataxic neuropathy, dysarthria, and ophthalmoparesis

Organism: Homo sapiens
Source: GenCC gene-disease validity submissions

Genes (1):
- POLG (DNA polymerase gamma, catalytic subunit): definitive (autosomal recessive, Ambry Genetics); supportive (autosomal recessive, Orphanet) PMID:12565911 PMID:16919951; definitive (autosomal recessive, G2P); strong (autosomal recessive, PanelApp Australia) PMID:30451971

Identifier: MONDO:0011835
